microRNA set: GO0071108 protein k48 linked deubiquitination
Species: Homo sapiens
Database: miEAA, miRWalk GO mature

microRNAs (49):
- hsa-let-7b-5p
- hsa-let-7e-5p
- hsa-miR-1-3p
- hsa-miR-101-3p
- hsa-miR-10a-5p
- hsa-miR-1180-3p
- hsa-miR-1229-3p
- hsa-miR-124-3p
- hsa-miR-125a-5p
- hsa-miR-125b-5p
- hsa-miR-1260b
- hsa-miR-128-3p
- hsa-miR-141-3p
- hsa-miR-148b-3p
- hsa-miR-16-5p
- hsa-miR-181a-5p
- hsa-miR-183-5p
- hsa-miR-192-5p
- hsa-miR-19b-3p
- hsa-miR-200a-3p
- hsa-miR-200b-3p
- hsa-miR-200c-3p
- hsa-miR-21-5p
- hsa-miR-215-5p
- hsa-miR-221-3p
- hsa-miR-23a-3p
- hsa-miR-24-3p
- hsa-miR-26b-5p
- hsa-miR-27a-3p
- hsa-miR-28-5p
- hsa-miR-30a-5p
- hsa-miR-30b-5p
- hsa-miR-30c-5p
- hsa-miR-328-3p
- hsa-miR-335-5p
- hsa-miR-339-5p
- hsa-miR-361-5p
- hsa-miR-374a-5p
- hsa-miR-429
- hsa-miR-454-5p
- hsa-miR-455-3p
- hsa-miR-484
- hsa-miR-505-3p
- hsa-miR-708-3p
- hsa-miR-877-3p
- hsa-miR-877-5p
- hsa-miR-93-3p
- hsa-miR-93-5p
- hsa-miR-98-5p
